# PMC3240715__F3

Organism: Homo sapiens
Source: Harmonizome dataset PFOCR Pathway Figure Associations 2024
Set type: pathway
Association: protein-pathway associations extracted from figures in published literature
Measurement: association by literature curation

Molecular mechanisms of FGFR3 signaling in cartilage (Pathway Figure Optical Character Recognition, )

Genes (14):
- CNP (2',3'-cyclic nucleotide 3' phosphodiesterase)
- FGFR3 (fibroblast growth factor receptor 3)
- FRS2 (fibroblast growth factor receptor substrate 2)
- GAB1 (GRB2 associated binding protein 1)
- GRB2 (growth factor receptor bound protein 2)
- IHH (Indian hedgehog signaling molecule)
- IL6 (interleukin 6)
- LIF (LIF interleukin 6 family cytokine)
- LIFR (LIF receptor subunit alpha)
- SOCS1 (suppressor of cytokine signaling 1)
- SOCS3 (suppressor of cytokine signaling 3)
- SOS1 (SOS Ras/Rac guanine nucleotide exchange factor 1)
- STAT1 (signal transducer and activator of transcription 1)
- STAT3 (signal transducer and activator of transcription 3)

Study: PMC3240715
Link: https://pfocr.wikipathways.org/figures/PMC3240715__F3.html
